GO term: pseudouridine synthesis
Species: Saccharomyces cerevisiae S288C
Database: Gene Ontology annotations
Description: The intramolecular conversion of uridine to pseudouridine within an RNA molecule.
Identifier: GO:0001522
Synonyms: pseudouridylation
Parent terms: is a RNA modification
Child terms with annotated genes: rRNA pseudouridine synthesis (38); tRNA pseudouridine synthesis (7); snRNA pseudouridine synthesis (7); mRNA pseudouridine synthesis (6)
Aspect: biological process
Evidence codes: IBA biological aspect of ancestor; IEA electronic annotation; IMP mutant phenotype

Genes annotated directly (2):
- PUS7 (pseudouridine synthase PUS7): involved in, IEA; IBA
- PUS5 (pseudouridine synthase PUS5): involved in, IMP PMID:10756195; IEA

Genes annotated directly: involved in, IEA (11):
- CBF5 (pseudouridine synthase CBF5)
- DEG1 (pseudouridine synthase DEG1)
- GAR1 (H/ACA snoRNP pseudouridylase subunit GAR1)
- NAF1 (RNA-binding snoRNP assembly protein)
- NOP10 (snoRNP complex protein NOP10)
- PUS1 (pseudouridine synthase PUS1)
- PUS2 (pseudouridine synthase PUS2)
- PUS4 (pseudouridine synthase PUS4)
- PUS6 (pseudouridine synthase PUS6)
- PUS9 (pseudouridine synthase PUS9)
- RIB2 (bifunctional DRAP deaminase/tRNA pseudouridine synthase RIB2)

Further genes annotated to more specific terms (30):
- NHP2 (snoRNA-binding protein NHP2)
- SNR10 (ncRNA)
- SNR11 (ncRNA)
- SNR161 (ncRNA)
- SNR189 (ncRNA)
- SNR191 (ncRNA)
- SNR3 (ncRNA)
- SNR31 (ncRNA)
- SNR32 (ncRNA)
- SNR33 (ncRNA)
- SNR34 (ncRNA)
- SNR35 (ncRNA)
- SNR36 (ncRNA)
- SNR37 (ncRNA)
- SNR42 (ncRNA)
- SNR43 (ncRNA)
- SNR44 (ncRNA)
- SNR46 (ncRNA)
- SNR49 (ncRNA)
- SNR5 (ncRNA)
- SNR8 (ncRNA)
- SNR80 (ncRNA)
- SNR81 (ncRNA)
- SNR82 (ncRNA)
- SNR83 (ncRNA)
- SNR84 (ncRNA)
- SNR85 (ncRNA)
- SNR86 (ncRNA)
- SNR9 (ncRNA)
- TSR3 (ribosome biogenesis protein TSR3)
